Transcription factor: POGK (pogo transposable element derived with KRAB domain)
Species: Homo sapiens
Database: ChEA3 tissue library, adipose
Content: genes co-expressed with the factor in samples of this tissue

Co-expressed genes (300):
DHX8, G3BP1, SETX, EXOC8, OTULIN, XPO4, PDS5A, BACH1, RLIM, SPG11, DIP2B, FNDC3A, UTP20, ERCC6L2, HEATR1, KDM4C, ZBTB24, RBM12, TASOR2, ATG2B, ZNF484, PPP6R3, TPP2, RIF1, UBE3A,
CDK13, TOGARAM1, LIG3, ICE1, DNAJC13, TEX10, USP45, USP38, ZBTB34, ZNF623, TAF2, KIDINS220, TATDN2P2, ATM, MDN1, UBR5, BIRC6, TMED8, ZBTB38, TRAF6, KDM5A, TRIP12, ZZZ3, ZNF776, ZBED4,
GTF3C4, TRPM7, AFF4, PTAR1, MSH6, MTAP, ZNF81, FNDC3B, GEMIN5, WASHC4, ZBTB11, ZC3H12C, ADNP2, APPL1, ZNF417, PWWP2A, ADAM17, DNAJC16, ZNF800, ZNFX1, SMCR8, PPP4R1, ZNF451, SOCS6, MIB1,
CLOCK, IQGAP1, TEP1, INTS2, LTN1, ZNF516, SLC26A2, DMXL1, FBXO34, ATP11C, PRKDC, TCP11L1, CHML, ZFYVE26, TRAPPC10, DCAF17, RANBP2, HECTD1, PRKD3, AP1G1, EIF2AK4, MED13L, BTBD7, PRDM5, DYNC1H1,
EIF4B, PUS7L, ITCH, SFMBT1, NUP153, SLC38A9, TMEM170A, BLTP2, ZBED6, TMEM65, MKLN1, BLTP3B, NUFIP2, PARP4, PLEKHA8, RELL1, ARHGAP5, ZKSCAN5, ZDBF2, QTRT2, RAB3GAP2, ZBTB21, SOCS4, ZNF17, NF1,
TOPBP1, CHD1, NPAT, SLC4A7, DENND4C, BRWD1, NOTCH2, POLR3A, INVS, TMPPE, EXOC4, VPS13C, MFAP3, BARD1, ZNF236, DIS3, PPP2R3A, ZNF805, MED17, TRIO, DNM1P47, AVL9, STAG1, PCNX1, ANAPC1,
CLTC, ZNF644, N4BP2, SMARCAD1, CDK17, MCPH1, HIPK3, ARFGEF2, ZSCAN25, POLA1, PRDM4, ZNF587B, RAPGEF6, DHX9, TP53BP2, TNPO3, MTMR1, SPAG9, PHF20, PSMD10P1, USP9X, CAMSAP2, ATAD2B, GEN1, HDLBP,
RAD51B, UBE4A, TAF4B, DNAJC3, RP11-526D8.11, DYNC2H1, NCOA3, TNKS, GNL3L, CDC27, FEM1C, UBR1, AQR, NAA25, BRAF, CEP350, NOC3L, BORCS5, ZNRF2, ZNF12, RELCH, SNX30, EDEM1, MED13, AKAP10,
BRCA2, TBC1D12, SRFBP1, ANKRD28, TUBGCP5, CPLANE1, ATL3, EML4, ZNF35, TMEM161B, KIAA0753, ZC3HAV1L, ANKIB1, TCF20, CCNT1, MTMR4, DENND1B, ZNF841, RLF, ARHGAP12, GMPS, GCN1, UTP25, PIKFYVE, APLF,
EDEM3, TAS2R31, BTAF1, PHF20L1, APPBP2, MTREX, ACAP2, TASOR, KLHL11, ZBTB41, ZNF292, ZNF621, VPS13D, ADAR, ZNF699, ALS2, KIAA0825, SMAD5, MCM9, XRN2, ZNF354C, KLHL9, RNF213, PTPDC1, TRIM44,
SNX14, XIAP, DPY19L3, ZNF780B, DDHD1, UHRF2, EPG5, DCP2, WDFY3, ZNF772, ARL5B, PANK2, TBL1XR1, CLASP2, FBXO38, FKTN, POLR1B, ZBTB44, HAUS6, PRPF40A, GPATCH2L, TOR1AIP2, VPS13A, PCDHGB8P, VIRMA,
PAQR3, ATP13A3, ZFR, LRRC58, PAFAH1B2, ZNF586, SPRED1, DOCK10, HYCC1, ZXDB, TMEM33, BBX, ANKRD13C, MTOR, RP11-767N6.2, IPO7, RP11-631M21.7, MPHOSPH9, TGS1, MLH3, EFR3A, VPS8, NUP155, MRPS30, NUP58
